# Cysteine and methionine metabolism

Organism: Drosophila melanogaster
Source: FlyEnrichr library KEGG 2019
Set type: genes taking part in a curated pathway

Genes (34):
- Tat (Tyrosine aminotransferase)
- Kyat (Kynurenine aminotransferase)
- CG11334 (uncharacterized protein)
- CG10748 (uncharacterized protein)
- CG13334 (uncharacterized protein)
- Cth (Cystathionine gamma-lyase)
- Cbs (Cystathionine beta-synthase)
- Bcat (Branched chain amino acid transaminase)
- Got1 (Glutamate oxaloacetate transaminase 1)
- Mtap (Methylthioadenosine phosphorylase)
- Sam-S (S-adenosylmethionine Synthetase)
- CG11241 (uncharacterized protein)
- Enoph (Enolase-phosphatase)
- AhcyL2 (Adenosylhomocysteinase like 2)
- Sms (Spermine synthase)
- CG12279 (uncharacterized protein)
- CG31115 (uncharacterized protein)
- Got2 (Glutamate oxaloacetate transaminase 2)
- Ahcy (Adenosylhomocysteinase)
- SpdS (Spermidine Synthase)
- CG11134 (uncharacterized protein)
- Gclc (Glutamate-cysteine ligase catalytic subunit)
- SamDC (S-adenosylmethionine decarboxylase)
- CG10749 (uncharacterized protein)
- Gss1 (Glutathione synthetase 1)
- Ldh (Lactate dehydrogenase)
- CG5493 (uncharacterized protein)
- Gclm (Glutamate-cysteine ligase modifier subunit)
- Bhmt (Betaine-homocysteine S-methyltransferase)
- Mdh2 (Malate dehydrogenase 2)
- Adi1 (Acireductone dioxygenase 1)
- CG10621 (uncharacterized protein)
- AhcyL1 (Adenosylhomocysteinase like 1)
- Mdh1 (Malate dehydrogenase 1)
